Organism: Homo sapiens
Source: Alliance of Genome Resources disease annotations
Evidence codes: IEA electronic annotation

Associated genes (2):
- PXK (PX domain containing serine/threonine kinase like): implicated via orthology, IEA based on CG8726 (Dme)
- SNX16 (sorting nexin 16): implicated via orthology, IEA based on Snx16 (Dme)

Disease: polycythemia due to hypoxia
Identifier: DOID:2835
Parent terms: is a acquired polycythemia
